# hereditary spastic paraplegia 17

Organism: Homo sapiens
Source: DISEASES (Jensen lab), knowledge channel; confidence from 1 to 5

A hereditary spastic paraplegia that has material basis in mutation in the BSCL2 gene on chromosome 11q12.

Genes annotated directly (1):
- BSCL2 (BSCL2 lipid droplet biogenesis associated, seipin): confidence 5, MedlinePlus

Identifier: DOID:0110770
Synonyms: autosomal dominant spastic paraplegia 17; autosomal dominant spastic paraplegia type 17; Silver spastic paraplegia syndrome; Silver syndrome; spastic paraplegia 17; spastic paraplegia-amyotrophy of hands and feet
Parent terms: is a autosomal dominant disease; is a hereditary spastic paraplegia
